Organism: Bos taurus
Source: Gene Ontology annotations
Aspect: cellular component
Evidence codes: IBA biological aspect of ancestor; IEA electronic annotation

Genes annotated directly (4):
- GTF2A1: part of, IEA
- GTF2A2: part of, IEA
- GTF2A1L: part of, IEA; IBA
- TBPL1 (TATA-box binding protein like 1): part of, IEA

GO term: transcription factor TFIIA complex
A component of the transcription machinery of RNA Polymerase II. In humans, TFIIA is a heterotrimer composed of an alpha (P35), beta (P19) and gamma subunits (P12).
Identifier: GO:0005672
Parent terms: is a RNA polymerase II transcription regulator complex; part of RNA polymerase II, holoenzyme
